Organism: Rattus norvegicus
Source: Gene Ontology annotations
Aspect: molecular function
Evidence codes: IBA biological aspect of ancestor; IDA direct assay; IEA electronic annotation; ISO sequence orthology; ISS sequence or structural similarity

Genes annotated directly (6):
- Bola2l2 (bolA family member 2 like 2): enables, IBA
- Nubp1: enables, IEA; ISS; IBA; ISO
- Nubp2: enables, IEA; IBA
- Aco1 (aconitase 1): enables, IDA PMID:9092825; IEA; ISO
- Bola2 (bolA family member 2): enables, IBA
- Etfdh (electron transfer flavoprotein dehydrogenase): enables, IDA PMID:16248429; IEA; ISO

Genes annotated directly: enables, IEA (26):
Aox2, Nubpl, Isca2, Fdx1, Cdkal1, Xdh, Mocs1, Tyw1, Isca1, Sdhb, Rsad2, Lias, Elp3, Cdk5rap1, Fdx2, Nfu1, Ciapin1, Ireb2, Ndufs1, Ndufs7, Aox4, Aox3, Rsad1, Dpyd, Iscu,
Aox1

Further genes annotated to more specific terms (21):
Slc25a39, Rtel1, Ndufs8, Nthl1, Exo5, Ndufv1, Dph2, Rfesd, Fxn, Cmah, Aifm3, Cisd2, Cisd1, Polr3f, Uqcrfs1, Mettl17, Prim2, Cisd3, Aco2, Mutyh, Glrx3

GO term: iron-sulfur cluster binding
Binding to an iron-sulfur cluster, a combination of iron and sulfur atoms.
Identifier: GO:0051536
Synonyms: Fe/S binding; iron sulfur cluster binding; iron sulphur cluster binding; iron-sulphur cluster binding
Parent terms: is a metal cluster binding
Child terms with annotated genes: 2 iron, 2 sulfur cluster binding (25); 3 iron, 4 sulfur cluster binding (3); 4 iron, 4 sulfur cluster binding (29)
